Compound: PD092024
Species: Homo sapiens
Database: Probes & Drugs

Targets (4):
- CHRNB2 (cholinergic receptor nicotinic beta 2 subunit): cellular pActivity 7.89
- CHRNA4 (cholinergic receptor nicotinic alpha 4 subunit): cellular pActivity 5.58
- CHRNB4 (cholinergic receptor nicotinic beta 4 subunit): cellular pActivity 4.99
- CHRNA3 (cholinergic receptor nicotinic alpha 3 subunit): cellular pActivity 4.99
